# glycogen storage disease

Organism: Homo sapiens
Source: Rat Genome Database disease ontology annotations
Evidence codes: EXP inferred from experiment; IAGP association of genotype and phenotype; ISO sequence orthology

A glycogen metabolism disorder that has material basis in enzymes deficiencies necessary in the processing of glycogen synthesis or breakdown within muscles, liver, and other cell types.

Genes annotated directly (17):
- AGL (amylo-alpha-1,6-glucosidase and 4-alpha-glucanotransferase): IAGP from ClinVar PMID:10472540; IAGP from ClinVar PMID:10655153; IAGP from ClinVar PMID:12955720; 3 more
- ALDOB (aldolase, fructose-bisphosphate B): IAGP from ClinVar PMID:11757579; IAGP from ClinVar PMID:25741868
- FBP1 (fructose-bisphosphatase 1): IAGP from ClinVar
- G6PC1 (glucose-6-phosphatase catalytic subunit 1): IAGP from ClinVar PMID:10094563; IAGP from ClinVar PMID:10612834; IAGP from ClinVar PMID:10834516
- GAA (alpha glucosidase): IAGP from ClinVar PMID:11071489; IAGP from ClinVar PMID:12897283; IAGP from ClinVar PMID:12923862; 2 more
- GBE1 (1,4-alpha-glucan branching enzyme 1): IAGP from ClinVar PMID:15452297
- GYG1 (glycogenin 1): EXP from CTD PMID:20357282
- GYS2 (glycogen synthase 2): IAGP from ClinVar; IAGP from ClinVar PMID:24033266; IAGP from ClinVar PMID:25741868; 1 more
- PFKM (phosphofructokinase, muscle): IAGP from ClinVar PMID:25741868
- PHKA1 (phosphorylase kinase regulatory subunit alpha 1): IAGP from ClinVar; IAGP PMID:12825073
- PHKA2 (phosphorylase kinase regulatory subunit alpha 2): EXP from CTD PMID:7711737; IAGP from ClinVar; IAGP PMID:7711737
- PHKB (phosphorylase kinase regulatory subunit beta): IAGP from ClinVar PMID:25741868
- PHKG2 (phosphorylase kinase catalytic subunit gamma 2): IAGP PMID:8896567; ISO PMID:8896567
- PRKAG2 (protein kinase AMP-activated non-catalytic subunit gamma 2): IAGP PMID:15877279
- PYGL (glycogen phosphorylase L): IAGP from ClinVar PMID:21646031; IAGP from ClinVar PMID:25741868; IAGP PMID:9536091
- SLC2A2 (solute carrier family 2 member 2): IAGP PMID:9354798
- SLC37A4 (solute carrier family 37 member 4): IAGP from ClinVar PMID:10482962; IAGP from ClinVar PMID:10940311; IAGP from ClinVar PMID:25741868

Further genes annotated to more specific terms (20):
ACE, AFG3L2, ALDOA, ASS1, CATSPER1, ELAC2, ENO3, GYS1, HIF1A, IGF1, LAMP2, LDHA, MMAB, PGAM2, PGM1, PIK3CA, PURA, PYGM, RBCK1, TNNT2

Identifier: DOID:2747
Synonyms: glycogenoses; glycogenosis; glycogen storage diseases
Parent terms: is a glycogen metabolism disorder
Child terms with annotated genes: Danon disease (1); glycogen storage disease XV (1); glycogen storage disease IX (4); liver glycogen storage disease (2); muscle glycogen storage disease (1); glycogen storage disease X (1); glycogen storage disease XI (1); glycogen storage disease XII (1); glycogen storage disease XIII (1); congenital disorder of glycosylation It (1); glycogen storage disease I (4); lethal congenital glycogen storage disease of heart (1); glycogen storage disease VII (2); glycogen storage disease V (4); glycogen storage disease III (4); glycogen storage disease IV (4); glycogen storage disease II (3); glycogen storage disease VI (1); Polyglucosan Body Myopathy 2 (1); Polyglucosan Body Disease, Adult Form (1); Polyglucosan Body Myopathy 1 with or without Immunodeficiency (1)
